Organism: Homo sapiens
Source: CellMarker 2.0
Tissue: Serum
Condition: Melanoma

Marker genes (3):
- CSPG4 (chondroitin sulfate proteoglycan 4): reported as MCSP; experiment (PMID 34225455)
- LNGFR: experiment (PMID 34225455)
- MCAM (melanoma cell adhesion molecule): experiment (PMID 34225455)

Cell type: Cancer cell, Serum, Melanoma
Cell Ontology: CL:0001064
Papers: In Situ Single Cell Proteomics Reveals Circulating Tumor Cell Heterogeneity during Treatment. ACS nano 2021 (PMID 34225455)
